response to bacterium
Danio rerio, ZFIN single-gene phenotypes, by affected structure or process

Any process that results in a change in state or activity of a cell or an organism (in terms of movement, secretion, enzyme production, gene expression, etc.) as a result of a stimulus from a bacterium.

Identifier: GO:0009617
Synonyms: response to bacteria
Parent terms: is a response to other organism
Child terms with annotated genes: defense response to bacterium (7)
Aspect: biological process

Genes whose perturbation gives this phenotype (1):
- cdipt (CDP-diacylglycerol--inositol 3-phosphatidyltransferase (phosphatidylinositol synthase)): (disrupted) cdipt<hi559Tg/hi559Tg> ZDB-PUB-131119-18; (increased process quality) cdipt<hi559Tg/hi559Tg>; nz117Tg ZDB-PUB-131119-18

Further genes annotated to more specific terms (7):
c1ql4l, dram1, hsp90b1, ifng1, ifng1r, myd88, pglyrp5
